Transcription factor: ZNF654 (zinc finger protein 654)
Species: Homo sapiens
Database: ChEA3 tissue library, osteoblast
Content: genes co-expressed with the factor in samples of this tissue

Co-expressed genes (300):
BNIP3L, REST, KDM4C, RLF, ZNF292, EGLN1, CHMP1B2P, INTS6, CRPPA, IPMK, SCAMP1, TBC1D23, ZDHHC20, ZNF790, SLC41A2, TRIM23, NRXN2, PIK3C3, PDK1, BLTP3B, AC005189.6, RUFY2, SLC35A3, ABCA13, ZDBF2,
UBA6, RSBN1, TESPA1, CPN2, KDM3A, RP11-491H9.4, CCN5, MFSD8, PIAS2, FBXL20, RP11-274J7.3, RPL35P6, TCAF2, RP11-311B14.1, RASSF9, P4HA1, METTL15, ALG1L2, DCTN4, LIN7C, FBXO28, BSPRY, ANKRD12, SAMTOR, ZNF148,
ZSCAN20, BNIP3P42, RASA2, VCPIP1, GPR155, STRN3, TCP11L1, RP11-792A8.3, AC093642.5, CHIC1, TPTE2P2, NGLY1, SUCO, ADAMTS6, PSD3, RP11-697H9.5, ATL3, ANKRD36B, SCAI, ZBTB8OSP1, ZC3H6, RPS20P20, ATP5PBP1, KTN1, SLC16A4,
ARRDC3, CCSAP, PEX13, TMEM161B, LRP2BP, B3GNT4, AK4, FRYL, SLC2A5, DHX32, BTBD9, RO60, ZNF451, HERC4, ZNF563, KDM7A, LRIG2, SYN3, ALK, BRWD1, TRPS1, CEP85L, PLOD2, RPL6P12, PPP1R3G,
HAPSTR1, RAPGEF6, SLC5A3, ARFGEF1, CRYBG3, MTERF1, ANKRD37, CYCSP2, RPEP1, ZMYM2, LXN, ATP7A, ARIH1, BNIP3, ZNF626, CFL1P1, SPICE1, GCSAML, CTD-2375G15.1, MXI1, AKAP9, GBE1, TENT2, RP11-54P19.1, MTND1P34,
ZNF44, LNPK, PATE2, DDHD1, SFRP4, RPL17P40, POFUT4, RLIM, AL137164.1, PAFAH1B2, RP11-646I6.3, PIGB, CCL28, DYNAP, RIOK3, DENND4A, HNRNPRP1, MTND5P26, SCAPER, ZNF264, CFI, MALT1, TMED7, RP11-447H19.2, GOLGA2P11,
JADE1, APC, GPR146, ANKMY2, CTD-2342N23.2, CTD-2311M21.2, CEP350, SLC25A36, AC012066.1, TSPAN19, SNX25, RNMT, ERCC5, PPP1R3B, ERGIC2, GFRA1, ZNF426, SLC1A1, TEX9, RP11-420A21.1, POU5F1P5, RP1-168P16.3, MORF4L1P7, ZMYM1, UBE2W,
FGGY, SAMD8, F8, EFCAB6, ADAM20, RAB22A, MIMS1, SLC2A13, SENP5, RAB8B, KRR1, RP11-44F14.1, TCAF2P1, MCCD1, ANKRD36, CDK19, SCYL3, TAS2R18P, MTND2P2, RP11-1174L13.2, ZNF587P1, AC159540.14, RP11-1029M24.4, THAP6, CACUL1,
STT3B, ANGEL2, KCNAB1, UBL3, EFCAB5, DENND4C, BPNT2, DHX40, YIPF6, TBX15, CHD9, TOR1AIP2, GPR83, CYP46A1, RC3H1, RP11-474L11.5, PPP1CB, RP11-474D14.2, SLC16A1, RYKP1, GDAP2, HMOX1, ANKRD26, ABHD18, LBP,
MSH3, KCNIP4, MCF2L, BLID, HOXA6, BROX, USP15, RP11-157K17.5, CEP295, RP11-201O14.2, DENND1B, DDX18P1, UHRF2P1, ALKBH5, BNIP2, HACE1, SDCCAG8, POF1B, ZNF638, RP11-1G11.2, SNX14, NADK2, RGSL1, SPATA31G1, APPL1,
ZBTB38, RP11-14I17.1, SNAPC3, PPP1R2, ZNF268, RMP64, RPS4XP5, AP004289.2, HSPA8P19, LMBRD2, SYNE1, ZNF470, HEATR5B, FABP5P5, CLDN20, ZNF75A, UBE3A, FSD1L, SRD5A3, PLEKHA3, PTEN, AGGF1, RP11-174F8.1, RPL36AP41, MLANA,
TBCAP2, ZNF717, RP1-261D10.1, AC016549.1, ACOT11, IFT70A, CCNG2, ZNF91, RP11-749H20.3, RP11-274B21.1, RP11-108A14.2, PPP3CA, LECT2, GCC2, CSNK1A1, CLN5, S100PBP, SLC2A3, ZNF680, ARK2N, BMS1P2, PSMD10P1, TUBGCP5, RP11-296O14.2, B4GALNT2
